Streptococcus phage Dp-1: curated Gene Ontology annotations
Source: UniProt-GOA
Evidence codes: IDA direct assay; IPI physical interaction

viral release from host cell by cytolysis (biological process, GO:0044659)
- PAL (Lysin): involved in, IDA PMID:11739958

viral tail assembly (biological process, GO:0098003)
- TMP (Tape measure protein): involved in, IDA PMID:22151602

protein binding (molecular function, GO:0005515)
- dph (Holin): enables, IPI with UniProtKB:A0A0H2UQY5 PMID:27103053; enables, IPI with UniProtKB:A0A0H2UR86 PMID:27103053; enables, IPI with UniProtKB:A0A0H2UR87 PMID:27103053
